microRNA set: MPZ
Species: Homo sapiens
Database: miEAA, NPInter mature

microRNAs (6):
- hsa-miR-3184-3p
- hsa-miR-423-5p
- hsa-miR-452-3p
- hsa-miR-4676-3p
- hsa-miR-615-3p
- hsa-miR-892c-3p
